Gene set: e2f4
Organism: Homo sapiens
Source: Harmonizome dataset GeneRIF Biological Term Annotations
Set type: biological term
Association: gene-biological term associations from literature-supported statements describing functions of genes
Measurement: association by literature curation
E2F transcription factor 4, p107/p130-binding. The protein encoded by this gene is a member of the E2F family of transcription factors. The E2F family plays a crucial role in the control of cell cycle and action of tumor suppressor proteins and is also a target of the transforming proteins of small DNA tumor viruses. The E2F proteins contain several evolutionally conserved domains found in most members of the family. These domains include a DNA binding domain, a dimerization domain which determines interaction with the differentiation regulated transcription factor proteins (DP), a transactivation domain enriched in acidic amino acids, and a tumor suppressor protein association domain which is embedded within the transactivation domain. This protein binds to all three of the tumor suppressor proteins pRB, p107 and p130, but with higher affinity to the last two. It plays an important role in the suppression of proliferation-associated genes, and its gene mutation and increased expression may be associated with human cancer. [provided by RefSeq, Jul 2008] (NCBI Entrez Gene Database, 1874)

Genes (27):
- BRCA1 (BRCA1 DNA repair associated)
- CCNB1 (cyclin B1)
- CCND1 (cyclin D1)
- CDH12 (cadherin 12)
- CDK4 (cyclin dependent kinase 4)
- CDKN1A (cyclin dependent kinase inhibitor 1A)
- CDKN2A (cyclin dependent kinase inhibitor 2A)
- CTBP1 (C-terminal binding protein 1)
- CTNNB1 (catenin beta 1)
- E2F1 (E2F transcription factor 1)
- E2F3 (E2F transcription factor 3)
- E2F4 (E2F transcription factor 4)
- E2F6 (E2F transcription factor 6)
- HCFC1 (host cell factor C1)
- HDAC1 (histone deacetylase 1)
- KDM5A (lysine demethylase 5A)
- NOLC1 (nucleolar and coiled-body phosphoprotein 1)
- PHACTR3 (phosphatase and actin regulator 3)
- PRAME (PRAME nuclear receptor transcriptional regulator)
- RAD51 (RAD51 recombinase)
- RB1 (RB transcriptional corepressor 1)
- RBL1 (RB transcriptional corepressor like 1)
- RBL2 (RB transcriptional corepressor like 2)
- TP53 (tumor protein p53)
- TRAF3 (TNF receptor associated factor 3)
- TRIM28 (tripartite motif containing 28)
- ZBTB7A (zinc finger and BTB domain containing 7A)
